# T cell costimulation

Organism: Mus musculus
Source: Gene Ontology annotations
Aspect: biological process
Evidence codes: IBA biological aspect of ancestor; IDA direct assay; IEA electronic annotation; IGI genetic interaction; IMP mutant phenotype; ISO sequence orthology; ISS sequence or structural similarity

The process of providing, via surface-bound receptor-ligand pairs, a second, antigen-independent, signal in addition to that provided by the T cell receptor to augment T cell activation.

Genes annotated directly (22):
- Ccl19 (C-C motif chemokine ligand 19): involved in, IDA PMID:15845453
- Ccl21a (C-C motif chemokine ligand 21 (serine)): involved in, IDA PMID:15845453
- Cd24a (CD24a antigen): involved in, ISS; IEA; ISO; ISS PMID:11272271
- Cd274 (CD274 antigen): involved in, IEA; ISO
- Cd28 (CD28 antigen): acts upstream of or within, IDA PMID:10429671; IDA PMID:12925852; IDA PMID:15240667; IGI with Cd3e PMID:23793062; 5 more | involved in, IBA; ISO; IEA
- Cd3e (CD3 antigen, epsilon polypeptide): acts upstream of or within, IGI with Cd28 PMID:23793062
- Cd5 (CD5 antigen): acts upstream of or within, IDA PMID:10429671 | involved in, IBA
- Cd80 (CD80 antigen): acts upstream of or within, IDA PMID:1385153; IDA PMID:15568026; ISO | involved in, IEA
- Cd86 (CD86 antigen): acts upstream of or within, ISO
- Efnb1 (ephrin B1): acts upstream of or within, IDA PMID:15599401
- Efnb2 (ephrin B2): acts upstream of or within, IDA PMID:15599401
- Efnb3 (ephrin B3): acts upstream of or within, IDA PMID:15599401
- Grb2 (growth factor receptor bound protein 2): acts upstream of or within, ISO
- Icos (inducible T cell co-stimulator): involved in, IEA; IBA; ISO
- Lgals1 (lectin, galactose binding, soluble 1): acts upstream of or within, IDA PMID:22357632
- Lgals8 (lectin, galactose binding, soluble 8): acts upstream of or within, IDA PMID:22357632
- Spn (sialophorin): acts upstream of or within, IDA PMID:10429671; IDA PMID:11380685; IDA PMID:7790813
- Tnfrsf13c (tumor necrosis factor receptor superfamily, member 13c): acts upstream of or within, IDA PMID:15240667; IMP PMID:15240667; IDA PMID:15368291; IMP PMID:15368291 | involved in, IBA
- Tnfrsf14 (tumor necrosis factor receptor superfamily, member 14 (herpesvirus entry mediator)): involved in, ISO
- Tnfsf13b (tumor necrosis factor (ligand) superfamily, member 13b): acts upstream of or within, IDA PMID:15240667; IDA PMID:15368291
- Tnfsf14 (tumor necrosis factor (ligand) superfamily, member 14): acts upstream of or within, IDA PMID:15568026 | involved in, IEA; ISO
- Vav1 (vav guanine nucleotide exchange factor 1): involved in, IEA; ISO

Genes annotated directly: involved in, ISS; IEA; ISO (4):
Card11, Cav1, Cd160, Dpp4

Further genes annotated to more specific terms (2):
Cd81, Tnfsf4

Identifier: GO:0031295
Synonyms: T cell co-stimulation; T lymphocyte costimulation; T-cell co-stimulation; T-cell costimulation; T-lymphocyte costimulation
Parent terms: is a lymphocyte costimulation; is a positive regulation of T cell activation
Child terms with annotated genes: CD4-positive, alpha-beta T cell costimulation (2)
